Organism: Homo sapiens
Source: Probes & Drugs

Targets (4):
- ESR2 (estrogen receptor 2): biochemical pActivity 7.22
- ESRRA (estrogen related receptor alpha): biochemical pActivity 7.22
- ESRRB (estrogen related receptor beta): biochemical pActivity 6.3
- ESR1 (estrogen receptor 1): biochemical pActivity 6.3

Compound: PD179939
